Set: REACTOME_TP53_REGULATES_TRANSCRIPTION_OF_ADDITIONAL_CELL_CYCLE_GENES_WHOSE_EXACT_ROLE_IN_THE_P53_PATHWAY_REMAIN_UNCERTAIN
Species: Homo sapiens
Database: MSigDB 2026.2.Hs, Reactome pathways
Description: TP53 regulates transcription of additional cell cycle genes whose exact role in the p53 pathway remain uncertain
Exact source: R-HSA-6804115

Members (21):
- CNOT10 (CCR4-NOT transcription complex subunit 10)
- CNOT6L (CCR4-NOT transcription complex subunit 6 like)
- CNOT1 (CCR4-NOT transcription complex subunit 1)
- PLK2 (polo like kinase 2)
- NPM1 (nucleophosmin 1)
- CNOT8 (CCR4-NOT transcription complex subunit 8)
- PLK3 (polo like kinase 3)
- CNOT3 (CCR4-NOT transcription complex subunit 3)
- CPAP (centrosome assembly and centriole elongation protein)
- CNOT12 (CCR4-NOT transcription complex subunit 12)
- CNOT4 (CCR4-NOT transcription complex subunit 4)
- CNOT7 (CCR4-NOT transcription complex subunit 7)
- BTG2 (BTG anti-proliferation factor 2)
- CNOT11 (CCR4-NOT transcription complex subunit 11)
- TP53 (tumor protein p53)
- CNOT2 (CCR4-NOT transcription complex subunit 2)
- RGCC (regulator of cell cycle)
- PLAGL1 (PLAG1 like zinc finger 1)
- CNOT9 (CCR4-NOT transcription complex subunit 9)
- CNOT6 (CCR4-NOT transcription complex subunit 6)
- CDC25C (cell division cycle 25C)
